Organism: Homo sapiens
Source: Gene Ontology annotations
Aspect: cellular component
Evidence codes: IEA electronic annotation

Genes annotated directly (1):
- EIF2S1: part of, IEA

GO term: translation initiation ternary complex
A ribonucleoprotein complex that contains aminoacylated initiator methionine tRNA, GTP, and initiation factor 2 (either eIF2 in eukaryotes, or IF2 in prokaryotes). In prokaryotes, fMet-tRNA (initiator) is used rather than Met-tRNA (initiator).
Identifier: GO:0044207
Synonyms: translation initiation (ternary) complex
Parent terms: is a ribonucleoprotein complex; part of cytoplasm
